Organism: Homo sapiens
Source: Harmonizome dataset GeneRIF Biological Term Annotations
Set type: biological term
Association: gene-biological term associations from literature-supported statements describing functions of genes
Measurement: association by literature curation

Genes (119):
- ABCB1 (ATP binding cassette subfamily B member 1)
- ABCB4 (ATP binding cassette subfamily B member 4)
- ABCC1 (ATP binding cassette subfamily C member 1 (ABCC1 blood group))
- ABCG2 (ATP binding cassette subfamily G member 2 (JR blood group))
- ADM (adrenomedullin)
- AKR1C3 (aldo-keto reductase family 1 member C3)
- AKT1 (AKT serine/threonine kinase 1)
- APEX1 (apurinic/apyrimidinic endodeoxyribonuclease 1)
- ATG5 (autophagy related 5)
- BCL2 (BCL2 apoptosis regulator)
- BCL2L1 (BCL2 like 1)
- BCL6 (BCL6 transcription repressor)
- BECN1 (beclin 1)
- BIRC5 (baculoviral IAP repeat containing 5)
- BMI1 (BMI1 proto-oncogene, polycomb ring finger)
- CBR1 (carbonyl reductase 1)
- CBR3 (carbonyl reductase 3)
- CCND1 (cyclin D1)
- CD44 (CD44 molecule (IN blood group))
- CDH1 (cadherin 1)
- CDK1 (cyclin dependent kinase 1)
- CDK2 (cyclin dependent kinase 2)
- CDKN1A (cyclin dependent kinase inhibitor 1A)
- CFLAR (CASP8 and FADD like apoptosis regulator)
- CXCL8 (C-X-C motif chemokine ligand 8)
- CYP2C9 (cytochrome P450 family 2 subfamily C member 9)
- DEPTOR (DEP domain containing MTOR interacting protein)
- DFFA (DNA fragmentation factor subunit alpha)
- DNMT1 (DNA methyltransferase 1)
- DTYMK (deoxythymidylate kinase)
- E2F1 (E2F transcription factor 1)
- ELAVL1 (ELAV like RNA binding protein 1)
- ERBB2 (erb-b2 receptor tyrosine kinase 2)
- FAS (Fas cell surface death receptor)
- FBXO5 (F-box protein 5)
- FBXW7 (F-box and WD repeat domain containing 7)
- FCGR3A (Fc gamma receptor IIIa)
- FOXO3 (forkhead box O3)
- GDF15 (growth differentiation factor 15)
- GSTA1 (glutathione S-transferase alpha 1)
- GSTP1 (glutathione S-transferase pi 1)
- HDAC1 (histone deacetylase 1)
- HIF1A (hypoxia inducible factor 1 subunit alpha)
- HNF4A (hepatocyte nuclear factor 4 alpha)
- HSF1 (heat shock transcription factor 1)
- IFNB1 (interferon beta 1)
- IL6 (interleukin 6)
- IRF4 (interferon regulatory factor 4)
- KLK11 (kallikrein related peptidase 11)
- KLK5 (kallikrein related peptidase 5)
- LDHA (lactate dehydrogenase A)
- LIG4 (DNA ligase 4)
- MAD1L1 (mitotic arrest deficient 1 like 1)
- MAPK1 (mitogen-activated protein kinase 1)
- MAPK14 (mitogen-activated protein kinase 14)
- MAPK3 (mitogen-activated protein kinase 3)
- MAPKAPK5 (MAPK activated protein kinase 5)
- MCM3 (minichromosome maintenance complex component 3)
- MDM2 (MDM2 proto-oncogene)
- MFN2 (mitofusin 2)
- MIR137 (microRNA 137)
- MIR200C (microRNA 200c)
- MIR205 (microRNA 205)
- MIR21 (microRNA 21)
- MIR221 (microRNA 221)
- MIR298 (microRNA 298)
- MIR520H (microRNA 520h)
- MKI67 (marker of proliferation Ki-67)
- MLH1 (mutL homolog 1)
- MME (membrane metalloendopeptidase)
- MPO (myeloperoxidase)
- MT2A (metallothionein 2A)
- MUC16 (mucin 16, cell surface associated)
- NANOG (Nanog homeobox)
- NEK2 (NIMA related kinase 2)
- NFE2L2 (NFE2 like bZIP transcription factor 2)
- NFKB1 (nuclear factor kappa B subunit 1)
- NOTCH1 (notch receptor 1)
- NR1I2 (nuclear receptor subfamily 1 group I member 2)
- NR1I3 (nuclear receptor subfamily 1 group I member 3)
- NRP1 (neuropilin 1)
- NTN1 (netrin 1)
- NUAK2 (NUAK family kinase 2)
- PIK3CG (phosphatidylinositol-4,5-bisphosphate 3-kinase catalytic subunit gamma)
- PPP2R3C (protein phosphatase 2 regulatory subunit B''gamma)
- PRKCA (protein kinase C alpha)
- PRKDC (protein kinase, DNA-activated, catalytic subunit)
- PTEN (phosphatase and tensin homolog)
- PTGS2 (prostaglandin-endoperoxide synthase 2)
- RAD51 (RAD51 recombinase)
- RAF1 (Raf-1 proto-oncogene, serine/threonine kinase)
- RALBP1 (ralA binding protein 1)
- RBM17 (RNA binding motif protein 17)
- REPS1 (RALBP1 associated Eps domain containing 1)
- RPS6KA5 (ribosomal protein S6 kinase A5)
- SDC2 (syndecan 2)
- SERPINB5 (serpin family B member 5)
- SGPP1 (sphingosine-1-phosphate phosphatase 1)
- SIRT1 (sirtuin 1)
- SIRT4 (sirtuin 4)
- SLC22A16 (solute carrier family 22 member 16)
- TCF7 (transcription factor 7)
- TERF2 (telomeric repeat binding factor 2)
- TERT (telomerase reverse transcriptase)
- TGFB1 (transforming growth factor beta 1)
- THBS1 (thrombospondin 1)
- TNFRSF10B (TNF receptor superfamily member 10b)
- TNNI3 (troponin I3, cardiac type)
- TOP2A (DNA topoisomerase II alpha)
- TP53 (tumor protein p53)
- UHRF1 (ubiquitin like with PHD and ring finger domains 1)
- VCAN (versican)
- VEGFA (vascular endothelial growth factor A)
- VIM (vimentin)
- VPS4A (vacuolar protein sorting 4 homolog A)
- VRK1 (VRK serine/threonine kinase 1)
- XRCC6 (X-ray repair cross complementing 6)
- YAP1 (Yes1 associated transcriptional regulator)
- YBX1 (Y-box binding protein 1)

Gene set: doxorubicin
An anthracycline antibiotic that has formula C27H29NO11. (Chemical Entities of Biological Interest Ontology, CHEBI_28748)
